Organism: Homo sapiens
Source: Harmonizome dataset Roadmap Epigenomics Histone Modification Site Profiles
Set type: histone modification site profile
Association: gene-histone modification site profile associations by modification of histone near gene in cell or tissue
Measurement: histone DNA-binding by ChIP-seq

Genes (2489):
EXT2, SNORD46, TMC7, HEMK2, LINC00471, C8orf48, ART3, DPY19L3, DNAAF4-CCPG1, ZNF568, EEF1AKMT2, PRDM15, MAIP1, SCIN, EGR3, FLNC, LINC00862, ZNF354C, SNORD117, PAM, FRMD1, ATE1, PEX13, SNORA81, ARHGAP42,
MELK, CLUL1, AIDA, TSPAN13, FCER1G, KIF4A, ESRRG, CACNA2D3, SMPD3, METAP1D, NUBP2, NR4A3, PKN3, SEMA4F, MOB1B, EFCAB6, TATDN3, IL1RAPL1, UBFD1, SKA1, SUSD4, ZNF32, PBK, CACNA1C, ZNF8,
RNGTT, EPHB2, KCNK6, AKAIN1, VWA5B2, ZBED8, ANKRD13A, RBM34, MCPH1, SNHG32, SMYD5, CCNA2, FOXL2NB, TTC13, VPS35L, TMEM86B, ALDH1L2, RGS7, SLC9A7P1, GPRASP3, PDLIM3, SYT4, MYH10, TERT, SDHD,
AK8, ARHGAP33, MAGI2-AS3, CCNE2, GPALPP1, LMO3, ENPP5, DOCK9, F2R, PAK6-AS1, SNAP91, GLP1R, PLD3, SOCS1, ZNF438, CASS4, CNTN5, FLT3, AMPH, TAF13, ZNF222, KIRREL1, MREG, DNLZ, TP53BP1,
DNAJB5, HS3ST3A1, RASGRF2, ZNF432, ABHD16B, CAMK2N2, H2AC25, FA2H, AKR1C8, MIR3621, CTSF, SHISA5, PLPPR4, HAP1, EIF5A2, TAGLN3, PDZD9, PDE3A, MIS18A, CXCR4, GTF2E1, COMMD8, CD34, TMEM154, ENPP3,
TTLL7, KDM6B, LSM14B, DNTTIP1, ATF2, MVB12A, MIR3917, MAN2A2, SLC35A4, TUBGCP6, AP5S1, DNAI3, CLGN, SNORA71C, CENPW, STK32A, SVEP1, CAMTA2, FMOD, ZNF829, SPATA25, CCDC14, SAYSD1, NDP, SLC12A9,
BRINP3, CIMAP3, GPR25, MRPL58, MIR4322, ZNF7, BROX, ZDHHC12, SIX6, EOLA1, ABCA17P, CEP152, SLC6A3, CHTF18, MCMDC2, EXPH5, CSTPP1, ANKRD26, GMPPA, SEPTIN7P2, OXGR1, TXNDC12, DYDC2, SYTL2, DEFB132,
PLPPR5, ZFP41, CMYA5, TOMM20L, ANGPTL4, P2RX5-TAX1BP3, CD68, NAT8B, GRIN3A, MDFI, PHC1, USP2, CFAP43, PLCL1, OXLD1, HMCN1, SOWAHB, MGC27382, MARK1, SNORA84, UROD, DUS2, CEP55, AK9, ELOVL3,
GPR137B, CALB2, SSR4, TLN1, CCDC175, NPPA-AS1, ETV7, UPF3A, FAM86DP, TBCB, ELMOD3, FGF18, FAM24B-CUZD1, RPL36, TNFSF12, ZNF587, SERHL2, SLC36A4, CREB3, H2AC16, PLK1, SEMA3F, REEP2, RPS21, ZNF544,
KIF18B, INPP5F, ZNF501, MIR423, LPCAT4, TSGA10, STARD9, ZNF786, NSMCE1, CDKN2B-AS1, GFRA2, FANCM, CEP19, VPS16, IRS4, NOVA1, NOL8, NALCN, HLA-L, ZNF277, CHST9, FHAD1, SAP30, RASSF8, DZIP3,
GUCY2EP, KCNB2, BSN, RGS2, ZNF274, ZSWIM5, PDZD11, SLC22A4, MT1M, BACE1, LHX1, TMEFF2, XPO5, DEGS2, ZMYM5, AKR1B1, SNORD74, ZNF875, ADCK1, GNAO1-AS1, ZC4H2, PAAF1, ERVMER34-1, HELLS, SEPTIN3,
NUDCD2, TPGS2, CCDC110, CA5B, H2BC26, VCF1, ARHGAP32, IFT70B, PODN, CNPY2, VPS18, RIPOR2, GPR161, TNFSF12-TNFSF13, RALYL, CRISPLD2, STK11IP, CFAP418, GRAMD1A, ACHE, ZNF488, GGT5, KCNA4, MID1IP1, PDE1B,
RIN1, GALR1, BRF2, CXCL5, CBX2, SCARA3, GLRA3, NEIL3, ZNF804A, DPH3, NXPH3, STPG2, MACO1, ALG6, ACTL6A, GMDS, GDAP2, ZNF594, CENPE, H4C1, MALL, GDF10, TEKT1, SPSB1, NCAM2,
APOBEC3D, ZNF577, ADGRV1, MRPL41, RBFA, IQGAP3, SGO2, TOMM40, BRSK2, SRPX, CCN3, WTAP, SNORD56B, TTLL1, TBXA2R, NIM1K, TMEM215, GATB, LRP12, ZNF621, SLC7A1, TCTN1, BCS1L, B3GALNT1, SLC29A2,
ARMH4, LRRC3B, BTC, PIMREG, ISM2, DNER, FDXACB1, PRR29, CASTOR1, CFAP144, FLYWCH2, ZSCAN29, ATP5MC1, GABRA5, PDCD2L, KBTBD8, SDF2L1, RNF25, MIR4488, CAPS2, PSMD5, TRPM2, RAET1K, MYCBP, KIAA1328,
TUSC1, PPM1L, BBS1, SYT6, GNAS, KATNB1, NKRF, HOMER3, ABCB6, ABRAXAS1, FXYD1, DUSP12, LOC647323, SNORA71E, SORCS3, PAN2, ATP13A2, SLC30A2, TMEM220, ACTR10, ZNF343, LPL, NT5C, LAMB2, DPYSL5,
PIH1D1, MFF, VTI1A, BTN2A3P, ATXN7L2, FAM47E-STBD1, NPPC, MST1R, ING4, SH3GL2, SLU7, MIR3622A, SHISA2, ACE, HACE1, HAS2, HMG20B, CFAP90, NPM2, FBXO27, NFYA, ZNF559-ZNF177, MARK2P9, DACT3, SNORA26,
ALG5, RPS6KA2, DOC2B, CEP250, KLKB1, EP400P1, NWD2, NPY, NCBP2, CCDC198, ADCY3, PIANP, ARSA, ULBP1, IGSF9B, HDDC3, CACNB4, ANKRD24, NT5C1A, ULK4, MIPEP, PGAP1, GSX1, TRPC1, WDR3,
SLC6A11, ECM2, NOC4L, PTPRZ1, ZNF250, MIR3184, PDP1, PGGHG, ANKRD18B, ZBED3, NTAN1, RPL28, SNORD26, NYAP1, MIR3651, MAGOHB, SZT2, WDR5, KIAA0513, PRSS12, HIGD2B, TAF4B, PEX5L, EML5, FXYD5,
TYMS, LOC283194, CMTM2, RNF113A, ZNF10, RETREG1, HIGD2A, MIR4519, CDH3, NSUN5, CCDC83, MGAT4A, CD99L2, GSDME, BLTP2, TRIM37, SPATA4, SEZ6L, NBPF3, SNORA68, CAVIN2, SIK1, RCBTB1, SLC18B1, DLX1,
ZKSCAN2, TPX2, POP4, DOK1, GSTA4, CCDC184, SMPD2, CPSF2, ELOVL4, FAM162B, EFNA5, SNTG2, MIR646HG, NDUFAF6, ZNF234, AKAP5, NMNAT3, PSMG3, SLCO4C1, H3C3, ZNF436, GALNT6, LGI2, ZNF440, C4orf36,
PLAG1, ZDHHC6, FUZ, SH3BGR, VCPIP1, DNAJB2, PEX14, UQCR10, TMEM14C, RUFY4, GRK3, COMMD4, PSMC4, MIR10B, GADL1, IKZF2, CALML6, GAB2, PCGF2, CLTCL1, SLC5A12, PDE1C, DPP3, SAXO6, ZNF174,
ZNF382, ELOVL7, EGFLAM, POMT2, HAUS3, ARFGEF3, WDR4, FBXL2, SNAI3, LOC100130950, STK17B, VRK2, NKD1, UXT, SSH3, STAC, CA4, CCL25, ZNF700, RHPN1, CABLES2, FRMPD1, AGBL5, ERAL1, SOWAHD,
ZNF546, ROPN1L, NPL, PROK2, MTHFD1L, L3MBTL3, TLR5, SYNC, OXNAD1, NTRK3, FOXH1, ZNF335, WNT3A, LINC00685, KCND3, MZT1, ZNF502, DRC2, AFG3L1P, ELFN2, TASP1, ALKAL2, GBX1, BCL2L14, TEAD2,
ANKS1B, CTTNBP2, CCNA1, MOGAT3, PAFAH1B3, H2AC11, PIGZ, AIFM3, GPR63, GEMIN8, GPR83, GMPR, THOC1, MFAP1, CITED1, ECEL1P2, RSPH4A, ARHGEF10, CERCAM, NUDT6, ZFHX4, WDR13, SERGEF, RPL39L, CYP2R1,
AP5Z1, SMC5, THEMIS2, SLC18A3, SEPTIN5, NPNT, WDR37, HOXC10, FLT3LG, C20orf96, TGIF2-RAB5IF, MORC2, DOCK3, RPS6KA6, WDR17, HSPA14, DUT, CBX8, MIR34C, ACACA, GP1BB, KCNF1, CRIPT, ADAMTS19, MMP16,
ADAMTS14, OPRPN, C5orf22, LINC00467, CACNA2D2, PPIL6, SH3TC1, PTPA, SLC35F2, ERLN, ABCA3, EPHA5, EXD3, SPTB, DROSHA, ADCY2, PLA2R1, ERGIC3, MAPK4, DBX2, PIAS3, SLC12A8, ASB3, BORA, HYKK,
NSRP1, RABGAP1L, MSX2P1, HOXD13, EMX1, PTPN5, CSTF2, F7, SASS6, CDK20, LYSET, FBXO5, LGALS1, ZNF696, RNF32, NPAT, SLC25A48, SORCS1, GLOD4, MPHOSPH6, CTNND2, TMSB15A, C5orf34, CFAP119, RNF32-DT,
CIAPIN1, NICOL1, TTC12, RNF150, MIR33A, MAGI2, LUZP2, DPY19L2P2, MAP9, PCBD2, GTF2H1, ARL5C, TBC1D22A, MCTP1, DBF4B, RFX6, UBE2M, RASGRF1, METTL24, ALOX12, GAL, BTBD10, MIR152, RNF180, FRMD3,
BOC, TIGD6, LIN9, MOAP1, KIF1A, CENPO, SLC35F3, PRKDC, LOC648987, KRABD3, XPC, PYCR1, OIP5, ALDH1A3, THEM4, FBLL1, PASK, ALDH1A2, TXLNA, DTX3, CPEB1, ST8SIA5, GRIK1, RASGEF1C, SLC13A2,
PRELID3A, RIBC2, H3C7, TTK, KCNH1, CENPF, NSL1, XPNPEP2, PTH2R, GPR27, DPAGT1, ADPRH, SYT14, CALR3, CCNI2, ZFP64, TTI2, MRPL9, ZNF845, ZRANB3, AHI1-DT, SLC25A40, LOC100499484, KRT19, GPR12,
BMP6, POC1A, SGK1, PRSS35, GRWD1, RHPN1-AS1, PWP1, TSACC, ACTC1, LCN2, LOC554206, GATA5, FGF4, TICRR, DYNLRB2, SYT2, HYAL4, BBOX1, CCDC169-SOHLH2, RAB4B, DOC2GP, KIF26B, RRM1, KCTD8, CENPA,
SBSPON, LOC155060, PEMT, ERC2, KHK, SLC6A5, DLGAP5, UBXN8, OSTM1, HSPBP1, PMS2P1, HEATR6, MPV17, CHAC2, TMEM181, P2RX6P, SLC5A9, COA8, UPK3A, FBXW5, EPHB6, FAM43A, C3orf52, ATP6V1C2, KIAA1549,
HS3ST4, KCNJ11, DLGAP1, TWIST2, DYNC2I2, ZNF181, PRTG, HSPA4L, PLEKHG6, CFP, ST20-MTHFS, IL12RB2, MARCHF4, ST20, DSCC1, NMU, C17orf107, ESPN, PDGFA, KLHDC9, HTR7, SAXO2, RTTN, SMOC2, ERCC1,
DLL3, ZNF599, KHDC1, AMIGO1, ADGRA1, IFT70A, TNR, ZP3, NHLRC2, LY6E-DT, RFX8, APEH, SLC6A2, ZPBP, ZNF525, C10orf95, SLC35F1, COL1A2, LOXL4, GLI3, KCNJ4, MRPL45, TLE2, EYA1, CHMP4A,
DNAJC28, DCAF4, LRRC41, SPG11, FAM135B, CTC1, ZNF580, LOC399815, CRAT, ABLIM2, KPNA5, ARHGAP44, BSN-DT, ATXN2L, ZNF808, MIR320A, MRTO4, NKAIN2, KCTD19, SLC48A1, LOC554223, LVRN, SRM, KCNV1, MTNR1B,
ANKS3, HERC6, SPAG17, SHISA8, JPH2, TCTN2, TSLIG1, ZFP28, SMIM8, KMT5C, MEAF6, ERICH6, CEP15, CCNE1, YJU2, MCFD2, C17orf58, ZNF670-ZNF695, ANAPC11, CYP24A1, CLXN, RBMS2, CFHR5, SNORD101, XK,
ALDOB, SLC38A11, RNF217, APTX, YPEL1, RASAL1, UST, SLC12A2, PEX7, GJD2, HRAS, LRRC43, HYCC2, SYBU, ARNT2, PLEKHG5, C1orf226, SNORD68, PQBP1, TRIM67, TMEM74, PHF19, EIF2B1, LOC100126784, DYNLT2B,
NT5M, CACNG4, CHN1, HSPA12A, CRELD2, TEX22, RAB4B-EGLN2, TAF1, KRT222, PRCD, FBN2, IKZF1, GOLGA8A, NALF2, CCDC180, DDX11, PMAIP1, TRPC4, EXOC6B, DDX51, MIR596, CATSPERE, ITPR1, PCED1A, TRAM1L1,
GAPVD1, SPAG5, NECAB1, STAMBPL1, PPP2R2C, ST8SIA6, AK5, TM4SF5, RSPH1, MX1, GINS2, NME7, KCNMB4, INTS1, HAR1B, NUF2, CFAP46, UPF3B, ZNF155, CACNB2, ZNF471, LEPR, GINS1, SLC27A1, CFAP300,
INPP5J, PPP1R7, RHOV, ADAMTSL1, HES1, NEURL1, SLC25A4, MBOAT2, EGFEM1P, WDR19, CCDC171, NPHP1, MTCL2, BTBD8, CEP41, C18orf54, EMSY, KIAA0319L, ZNF70, ZNF620, ZNF283, PIGU, BASP1-AS1, DHX57, KLF14,
ALX4, DGKI, ADORA1, EEFSEC, ADGRG3, E2F1, ARC, DISP3, CD244, TRAPPC5, DEMA1, DPYSL4, CIP2A, PSRC1, ZBED5, ADGRD1, SPACA9, RTKN2, WNT9A, HPCAL4, STPG1, PHF11, PRKCSH, SACK1F, SLC7A11,
MIR497HG, NT5C3B, MIR4657, PFKP, CRHBP, NAGK, ADAM22, ANKRD6, LTBP1, GNG11, LGALS8-AS1, QTMAN, KCNJ2, MIR31HG, TTLL13, SELL, MIR3131, PCDH17, RAB39A, MZT2B, POLR3D, LRRC36, ZNF572, MTIF2, OARD1,
DOC2A, CHERP, PIGX, ZNF653, SMAGP, DPY19L2, CTTN, HDGFL3, TADA2A, ANLN, KIAA0319, GIMAP8, NRK, ANKRD31, P4HTM, GNAL, NKX2-2, BCL11A, APLF, GUCY1A2, DCLK2, ACYP2, HTRA2, TEP1, LHFPL1,
SLC35D3, LRRCC1, PCOTH, VWA2, FIG4, SNORD110, ESYT3, C3orf62, USE1, MAP6, FOXE1, CD99P1, SLC9A3-OT1, CCKBR, MCOLN3, MIR155HG, TYMSOS, MIB2, SHC4, SLC35E4, DUSP2, MINDY4, KCNG1, PTPRT, SLC26A5,
RPSA2, ADRB1, ABCC13, IFT52, CAPN1, GAD2, MEGF10, POLR2J4, NPAS2, LENG8, ERH, PVALEF, ECE2, PNMA8A, PET100, BEND5, NCAPD2, FREM3, DRC7, ZNF354A, CCNF, DCTPP1, BEND6, LSM3, ZNF385D,
DDIT4L, STOX1, MCHR2, OLFML2B, IKBIP, SV2C, NOXA1, TTC23L, LIMK1, GALNT10, MAP7D2, SEC61A2, RPL7L1, GMEB2, RAB3C, SLC25A19, ASNS, CRELD1, BIN2, PLGRKT, TMX2, WDR35, KLHL32, EEF2, FBXL21P,
ZNF846, RNASE2, STRADA, KIFAP3, LNP1, ZNF670, RELCH, FAM184B, TIMM9, TOMM70, POU4F2, TMEM126B, LINC00652, MPHOSPH10, NSD2, ZNF324B, IFT22, ZNF623, ACOT7, PIGY, CEP70, NUDT18, COL14A1, ZNF624, ERG,
WTIP, C6orf118, PKHD1L1, LENG1, ANKRD45, DMRTA2, ITGA11, NHSL2, NPTX1, ZNF611, ITGA8, GPR176, GIPC1, TRAIP, FOXC2, COA4, PYGB, P2RX5, TAFA2, DOCK4, POMC, TMC5, KCTD18, HECW2, ILDR2,
POM121L2, ZNF639, ATP6V1E2, ZNF491, KYNU, CCDC137, LOC100506474, PDCL3, FLJ45513, SMIM43, MAP3K9, SNORA72, TMEM255B, NUFIP1, BMI1, PCLO, SNORD17, TIMCC, CYBC1, IFT54, MATCAP2, GMPPB, ERCC2, CFAP206, MARCKS,
ELOB, TRAPPC8, NELFA, PRTFDC1, GEMIN4, SLC35G2, ARIH2OS, SLC16A6, ANO3, METTL14, TTF2, ARHGAP6, SNORA70, PRC1, KAZN, ZNF785, COPG2, ITGB8, LRFN5, CCDC62, SNORD1C, AHSA1, TGFA, PHYHIPL, RSAD2,
CACNA2D1, AVPR2, PDE10A, PYM1, IRAK1BP1, POPDC3, ZNF724, STON1, ECHDC2, SLC25A35, STON1-GTF2A1L, MCTS2, ADAP2, CFAP70, CARD8-AS1, EDEM2, ING5, LRRIQ1, IDH3B, PLAAT1, STYK1, LIPT2, STK36, CEP131, PIWIL1,
PRIM2, MTX1, CLDN5, CD72, ZNF778, CCDC102A, ZSCAN31, MKI67, NXT1, RAD54B, POLH, CHRNA5, NCBP1, ZNF597, BBS7, RPUSD1, CIT, BEST3, SGSM1, DECR2, ZNF235, TWSG1, CD200, WARS1, VPS53,
NOL4, PEX16, H2AJ, CLMP, PTPDC1, SNCAIP, POLR3G, TRNAU1AP, FOXL2, R3HDM1, FLJ16779, DNAH6, BBS12, SCNN1G, GPATCH4, MRAS, C12orf56, WDR6, TSPEAR-AS2, CRTAC1, RNLS, TEDC2, SLC9A2, TEX9, ESRP1,
DLX3, HSPBAP1, EID1, LMTK1, AIF1L, FGF7, TIMM10B, CA8, SKIC8, B4GALNT3, C16orf46, TYW1, CAPNS1, RPL23AP53, RFC5, POU6F2, SLC39A9, ZNF75A, PNMA2, TBR1, NICN1, DNAJB14, TIGD7, RPPH1, MMAA,
VCF2, ZNF573, ZNF273, PSMC3IP, BTF3, FLJ36777, MIR648, TFAP2E, MCF2L, DHRS12, ZNF425, COPS5, ZNF396, NUP133, CBLC, UTP15, NCOA7, SDHAF2, C9orf163, SLEAR, LOC284865, GIT1, TLR6, ESX1, DIPK1C,
BOLA3, EDEM3, FAM169BP, SUV39H1, ZNF132, TRAPPC1, FAM171B, GON7, SHPK, UFL1, HPS5, MAP1S, ZNF300, CEP104, GRPEL2, ANKRD36BP2, ESPL1, MIR4669, TTC28, HDAC9, POLA1, PACSIN1, CDHR1, ALYREF, BICDL1,
ZNF497, ZNF442, GFRA3, DNA2, DBF4, ATP5ME, SMC1B, ZFP1, DENND2C, ZBTB2, TMEM229B, CEP76, CC2D1B, ERICH3, ZFPL1, PCOLCE2, EAF2, CCRL2, SLC6A20, SPEF2, IFT56, CRABP2, HOXA9, EPHB4, SLC45A4,
LMF1, RIMKLA, SGO1, PHF7, CLVS2, TACSTD2, DNAJC18, NPY2R, PPP1R42, RAVER2, ZSCAN20, GDAP1, FLJ42351, LINC03042, FAXC, SUGT1P3, KLHDC1, ZNF529, NDUFA7, KRT10-AS1, PSMG1, IL40, SNX14, NKX6-1, RASSF9,
THAP10, SLC2A4, CELSR3, B3GAT3, SLC17A5, S1PR5, NCDN, SNPH, MGC2889, PIGF, TMEM143, NANP, GALR2, ZNF133, PLK4, PLCXD3, ZNF790, PGM2L1, RAB19, PRSS27, GRM8, TAF3, TTC19, AGBL4, COPS7A,
KCNK12, LLGL1, VPS33A, NKX2-3, LYAR, METTL2B, NWD1, TWNK, DPY19L2P4, FAM124B, PILRB, TRPM3, FGF12, ZBBX, COL5A1, DSN1, ADAM23, MAD2L2, MICAL3, RANBP9, RIPPLY2, CILP, POLQ, NIFK, VSTM2L,
ZNF2, PEX11G, CENPU, GPSM2, PPP2R3B, MCC, PPCS, MIR1258, SDHAF4, RHBDL3, IL17D, TMEM9, EREG, FAM24B, SAMD12, TCF24, XRCC2, KIF6, SH3GL3, PCP4L1, MMP25, PRXL2A, GLIPR2, PCDH7, CEP295,
NRG1, TLR2, ADORA2B, SPDL1, PAX7, MAB21L3, TMEM67, SUPT3H, ST8SIA1, VEGFD, PTGFR, KCTD2, RTN1, PRMT5, NDNF, ADCY8, RGS5, CCDC13, LPAR1, DMC1, LPAR2, FADS1, CSNK2A2, GOLGA7B, EFNB2,
KCND1, RYR2, EDC4, RMI2, SEMA3C, VEGFC, ROGDI, MED25, CYP4X1, SMPD1, TLE4, DNAH14, ANKRD29, PRMT3, TMEM63C, ERLEC1, ADGRL1, MIR1248, MLX, ITGB3BP, BRAP, RAD1, ZNF815P, AGPAT5, WIPI1,
SPTSSB, MIR3926-1, FBXL9P, FREM2, CSNK1G1, AP3B2, TROAP, ANO10, IKBKE, PLXNC1, MARVELD3, SERPINA1, SLIT1, SIPA1, RRN3P2, RFPL2, FBXO48, LRFN2, WFDC3, BLZF1, ERCC8, STK32C, L3MBTL1, STX1A, SH2D5,
CEP72, EOGT, CXCL6, NEBL, DDB1, CNTNAP5, ELAPOR2, SEZ6L2, OTOP3, PDGFD, ATM, ZNF528, MMS22L, KIAA0586, CA13, ZNF500, BMP3, MCM4, KPTN, LOC285626, MEX3D, LRRC23, ADCY1, COL25A1, MORN2,
CHCHD7, TMX2-CTNND1, PRLHR, GAA, HMGA2, ZNF605, PPP2R5E, AIRIM, ENTR1, KIF27, CR2, CPE, SNRPD2, RPS9, ARHGAP24, FADS3, ZNF114, GPATCH1, NMBR, GNG10, CHGB, BMPR1B, LAMP3, ZBTB49, BCDIN3D,
UNC5A, TCEA2, ICA1L, NELL1, GGN, ZNF12, SPRY3, LOC339803, EPHA6, HCFC1R1, HAVCR1, MCEE, CLIC3, HDAC8, TRADD, LINC00339, NLRP14, PLPPR1, BAALC-AS2, GANAB, SLC9B1, HOXB13, VPS28, FHIP2B, ASB9P1,
ZNF331, TUSC2, EPHX4, CPNE4, RABGEF1, TMEM120B, QTRT1, PLEKHH1, MAP6D1, CHIA, VPS45, FABP6, ZNF223, PRMT9, NDUFB1, KCNK13, GANC, PRDM5, CHCHD6, JPT2, C12orf42, ZNF613, SLC30A6, MAP2K5, ARL6,
ST3GAL5, SIVA1, TMEM161B, DEDD2, PLCB4, XPNPEP3, MAGEH1, BOLA1, CDH24, USP43, TOP6BL, ZNF600, PPIL3, ATAD3A, LOC100505478, HTATIP2, CELF6, KIF12, BATF2, RUNDC3A, KCNA1, SLC22A13, DNAAF8, LDLRAD4, SNX32,
CDCP2, LRRC34, ANK2, KCNJ10, RAB6B, APOBEC4, TKFC, SHOX, LRRC10B, IRX6, SPDYA, ZNF225, SHISAL2B, PTRH1, RETSAT, CREG2, MYO1D, GLB1, TAPBPL, MFN1, RASSF3, TMEM35B, ZNF23, PKIA, RTL8A,
SNORD4A, SBK1, NDUFS5, BCAS3, LOC100287015, VIPAS39, ITPR3, NKAIN3, LINC00314, SMIM20, CCT6A2P, MTNAP1, ZNF334, FBXO17, GLIPR1L2, FHOD3, LRRC1, POLR2B, AMER2, HRH2, ANKRD49, KY, NPBWR1, MGC72080, RHNO1,
FTCDNL1, PLAGL1, PGAP4, SLC16A12, CENPH, TMEM44, TMEM68, LINC00473, RBM19, CMSS1, PTRHD1, POLD4, GUSBP5, ACOT8, VPS13B, RPP40, TFPT, CAMKK1, GALNTL6, JPH1, DNAH11, SMIM5, SYT9, PODXL, LIPT1,
DNAAF3, ACKR3, ITGA2, RASSF6, SLC22A17, PARD6G, LINC02897, STK33, RBM22, STARD8, NARS2, DENND6B, PCDH10, ZNF214, BRIX1, HINT2, IER3, BRINP2, VGLL3, EFCAB7, SYN2, HFM1, ABHD12, GPR50, TSPAN5,
PPFIA2, LOC284798, TRIM23, C14orf180, ME3, JMJD8, DNAI1, ZNF585A, LRRC49, ABCG1, NFASC, CCDC86, NDUFAF1, EIF5B, NSUN7, DYNC2LI1, MEX3B, NCAPG2, TIMM29, SNORA10, ZSWIM7, ST6GALNAC3, PHF20, CCDC80, RHBDF1,
SCN4B, SAA3P, SNX7, FGF5, ARB2A, SPIN4, CFAP210, MRPL45P2, CHST6, BBS4, LZIC, MIR3622B, SYT10, ATIC, MIR589, C3orf80, CITED2, C5orf63, SNORD27, ADAM33, FLJ33534, TENT5B, ENTPD3, THADA, FAM241B,
ENTREP2, ZCCHC4, EFCAB13, CBR1, MYOCD, RPAP2, CC2D2B, GJC3, MT2A, CSRP2, TBC1D31, FBXO39, GABRA2, DDX12P, LY6E, THG1L, MDGA2, TMED6, TRAPPC9, ABLIM1, WNT4, BATF3, NALF1, FAM81A, INTS14,
C18ORF21, TXNRD1, ZFP37, FOSL1, BCO1, C1QTNF2, FBXO2, EXOC7, ST8SIA2, HCG25, VPS37C, LHFPL5, NAPEPLD, SLC27A6, TUBA1B, TBC1D32, LHFPL3, PPM1J, SLC18A1, LOC339529, MAPK8IP1, NUSAP1, SWAP70, ZNF584, GNAZ,
ITGB2, AK7, SREK1IP1, GLRB, PPP1R13L, CNTNAP2, ARHGEF3, AMIGO2, RHOF, POLE4, MIR4276, CHI3L1, GFPT2, ST6GAL2, INTS6L, LYRM2, CACNA1E, DNAL4, VWA1, SLC25A12, RFC3, KRTCAP3, RAET1L, ZIC1, ORM1,
MYH11, TMEM144, DEPDC1B, FN3KRP, RAD17, RGS7BP, CENPBD1P, GMIP, NAXE, UCP1, COL4A6, REEP3, ENPP7, TRIM59, BRF1, LOC100379224, CFAP263, PFKM, CDKL2, KCND2, QPCT, CYP4F11, TLL1, SLC34A2, TSPAN2,
EFHC1, PODNL1, ATG4D, USH1G, SLC24A3, NOS2, DIRAS2, RBBP7, SLC6A17, CHPT1, LINC00092, RXYLT1, ZWINT, EFR3B, ZNF470, KCNG3, MBLAC2, AMZ2, MED8, ELMOD1, ZNF559, ANKRD18DP, GUCY2D, NIPAL4, NFKBID,
PIBF1, BUB1B, TCERG1L, MYRIP, FEZF2, TMEM232, BLM, MIR1207, SLITRK2, KRABD4, HRH3, PHKG1, SLC26A2, ABCD2, MIR661, SLFN13, EXO1, UBE2C, KCNMA1, MRPL34, FGD3, FAM156A, NAA60, CHD1L, S100A4,
ZNF284, PRXL2C, ZNF18, SLC9A6, SLC18A2, CDK1, FAM201A, FOXD1, NRG3, ADAMTS6, JHY, PRDM16, CLDN19, KRT18, PLIN3, SLCO2A1, HOXC13, SPRYD7, LPIN2, CCDC181, RASSF10, BRIP1, CCNJL, SHC3, SSBP2,
SENP1, MMP24, FOXI2, CCDC178, COL2A1, ZNF561, ALG12, SCN5A, NDUFA1, WSCD2, RPA2, GPR153, ATP8A1, RNASEH1, ARRDC2, FICD, C3orf70, SPAG5-AS1, MIR3148, DIPK1B, SRGAP3, SPECC1, ZNF614, CACTIN-AS1, MCM3,
ZNF20, AMDHD2, SNORD28, YIPF2, LOC389705, ACTR6, ZNF366, ZNF391, CTSV, HPSE, NEFH, CCN5, CRACDL, CYP2A6, MRM3, ASB8, CYB5R1, INPP5E, HACD1, ZNF165, DACH2, GPC2, GLMN, EEF1DP3, UTP20,
CDCA5, TEKT3, GPRC5B, LOC100128361, CCNG1, LIG1, FOXM1, CCNG2, CPLANE2, FRAS1, WASHC2C, AFG1L, PAXIP1, RTN2, ZNF30, NIBAN1, TMCO4, ARFIP2, SMIM7, ADAMTS15, CIMIP2C, HBM, ANKDD1A, UQCRH, ASGR2,
SAP130, MAP3K6, MOXD1, TBX21, DKK1, ZNF879, SCGB2A1, IL20, NEK2, LOC286189, NUDT15, H4C13, CACNA2D4, CEP126, PROK1, C8orf33, CTNS, NPY5R, SANBR, OSBP2, ZNF333, FBXL19, CCDC169, LCE3A, CXCL3,
ZNF763, ZNF853, ITPA, SLC25A14, CR1, DCBLD1, NDUFV1, SYPL2, DUSP18, GSTZ1, HHIPL1, RIIAD1, STRIP2, IRX3, TPM2, NACC1, ZFP90, SLIT3, ZSWIM3, DPP6, CH25H, TUBB6, TMEM61, BRMS1L, MRE11,
MIR4659A, AASDH, NOM1, PEBP4, MIR4426, TTLL12, DCHS2, MAB21L2, DPPA4, LOC100506178, GTF2H3, LOC643923, FCHO2, UBR7, TCEANC, FAM220A, KLHL26, SYNGR4, PLEKHB1, FH, SGPP2, GMNC, EPOP, GAS5, ABCC2,
TTLL3, OSBPL6, RARRES1, WSCD1, LOC100129620, KIRREL2, ATP8A2, TSPAN19, TMTC3, SCAND3, TMEM196, DBX1, DYNC2H1, CDHR5, ESR2, CIMIP6, IFI27L2, SACM1L, FAM218A, HS6ST3, APAF1, HCK, ASCL1, CHFR, TBKBP1,
SEPHS2, RUNDC3B, CHEK1, CCDC124, CHAF1B, ROBO2, ZNF774, RIPOR3, GATC, ZNF251, PALM2AKAP2, DEF8, FHIP1A, CFL1, NEUROG3, ZBTB20, CCDC121, NFKBIZ, MATN3, RGS6, SKA3, KIF23, LOC493754, KIF17, CELSR2,
EPHA4, SPMIP10, INPP4B, JAM2, NKAIN1, SLC26A6, GLDN, TRIM15, MRPS11, ZFAND4, OSGEPL1, GLB1L2, ZNF414, ECRG4, SNAP25, SNTG1, DYNLT3, MALAT1, RPRM, B4GALT6, NEURL4, ATP5PD, FLT1, CEP135, SAT2,
EIF4EBP3, FOXD2, TRPC3, CFAP95, MOSPD2, TOR2A, FKTN, MLF1, RAB23, PITRM1, KIAA1217, CEP97, BEAN1, LOC100130992, ISG20, GRPEL1, DDIT3, ZNF804B, ECI1, ICAM5, SNORA6, SDK1, MECOM, STX8, SV2A,
FANCI, VWDE, NIBAN3, BASP1, PHOX2B, REM1, RACGAP1, MRM1, CCNB2, RNF44, SPSB4, SETD6, ZNF527, ARMC3, GINS4, RIPK2, NRXN1, CCNQ, CDYL2, LOC440461, HR, PHF24, FAM86EP, ZFP3, ZMYND12,
NFATC4, PPME1, CDKL4, CHRNA7, ZSCAN32, FAM111B, CLPSL2, KCNK3, CNIH3, ZNF37BP, MEOX2, IGF1R, ZDHHC24, ORC2, KCNQ5, CFAP36, CDK2, IBA57, C14orf39, LAMA3, PSMC2, COL13A1, MIR4779, BICD1, MRPL22,
PRUNE2, PLBD1, PIP5K1B, GTPBP4, TSPAN17, DFFB, APH1B, RAMAC, BIRC3, RRP9, LINC00486, SLFN12, SNORD93, CENPP, COL8A2, TFPI2, CYP2B7P, ZNF204P, COQ9, SOX7, AUP1, IQCB1, REEP4, PTCH2, DBIL5P,
DRC5, COA6, LRRN2, RGMA, AP1S2, TNC, IGFBPL1, TRMT13, ZBTB8B, YBX2, CDH15, BOLA3-DT, PCSK7, EFL1, TMEM132E, FAM86C1P, CFAP221, PDLIM7, RHBDD1, CARD19, CMPK2, GCNT3, CFDP1, UBE2T, EIF3K,
SCN3B, PTGS1, MSH2, CHMP5, NUDT17, LGALS4, MON1B, GLIPR1L1, FAM86C2P, MCF2L2, TLL2, AGPAT4, RBIS, BAP1, TOP1MT, FTSJ1, RPS28, LINC00254, IGF2BP1, PITHD1, ACAD10, NIF3L1, MED16, ELP6, HTRA4,
RASL10B, PAPLN, NRCAM, B3GNT8, TSTD2, H3C8, ZNF112, HCN2, MCM10, LOC729609, ZNF230, SV2B, SFR1, TSPAN6, COQ5, SLC66A3, TMEM158, CCNB1, GPX1, HGSNAT, LMX1B, POPDC1, OIT3, DONSON, CCND1,
TLCD3A, RHEBL1, ABCA2, LRRC25, PLAC9, TRERF1, CCDC39, DPYSL2, ADRA2C, HPDL, SUSD2, MGAT5B, RITA1, ZNF671

Gene set: H3K4me1_Adult Liver
